SOX17 (SRY-box transcription factor 17)
Homo sapiens, ChEA3 tissue library, fibroblast

Content: genes co-expressed with the factor in samples of this tissue

Co-expressed genes (300):
RP11-40A7.2, DIO3, CCKBR, CLVS2, FOXA2, CXCR4, GATA4, EOMES, SORCS1, HTR1E, FZD5, KEL, COL9A2, CALCR, FAM184A, RASSF10, FGF17, ALPK3, SEMA3E, LEFTY2, COL4A6, MMP15, LEFTY1, SHISAL2B, CNGA4,
EVX1, MARCHF11, EDA, LRRC37A12P, OTX2, AMHR2, VWF, KCNH8, B4GALNT3, TMEM121B, FGFR3, SLC5A9, SLCO2A1, NALF2, SLC2A3, ITLN2, IHH, GATA3, CER1, KRT8, NOTUM, PLPPR3, CAMSAP3, GATA6, FBN3,
GSC, CPSF1P1, RAB17, PIK3R5, VWFP1, ENTREP2, MYO3A, TRABD2B, ARHGEF16, TSPEAR, TRPM2, COL6A4P2, APOE, APOC1, LHX1, ROR2, COL2A1, RPRM, CCDC177, DACT2, CNTNAP2, RP11-655M14.4, KLHL14, LAMA1, GRIK3,
SFRP5, DLK1, FOXJ1, COL23A1, LAPTM4B, WFDC2, KCNK12, LRRC3, SHC2, CABS1, MYL7, RTN4RL1, BMP7, FZD8, ARHGAP40, PLXNA2, RP11-53M11.5, DSCAM, TMEM150C, SP5, NUDT4, MACROH2A2, MNX1, KLF8, ANKRD6,
LLNLF-173C4.1, CYP26A1, CTSV, BPIFA1, GTF2IP4, PTPN5, LRIG3, AGL, COL9A3, NMNAT1P3, EFNA2, OVCH2, SEZ6L, FOXI1, TYRO3, TMC6, ARSL, MERTK, CAPN13, NPPB, FAM222A, FCER1A, SOFU1, EPCAM, PREX1,
CLTRN, SSBP3, TNFRSF11A, ERBB4, FRZB, GATM, FGD6, NPY5R, COL22A1, FGFR4, ZIC3, LGR5, C2CD4C, SLC34A2, COCH, SMAD6, C5, IQCF5, NBPF12, KIT, S100A14, NXF2, SLC25A29, STAG3, JAKMIP1,
CUX2, CAMKK2, NODAL, SEMA3G, GJA4, CTB-167G5.7, CYP4X1, COL18A1, LLGL2, TMEFF1, FLRT3, FREM1, MATN3, CRB3, RP13-346H10.2, LSR, P3H2, PPFIBP2, RP11-757F18.3, MYORG, PRTG, KRT8P1, CELSR1, CLSTN3, NDRG4,
MEX3A, GNAL, GALNT17, PRAG1, TUBBP5, VRTN, TRIM17, TMEM63A, WFIKKN1, ARHGAP4, PODXL, PPM1H, TCF15, ZSWIM5, ATP12A, FZD4, SEMA4C, KIF12, MTND5P1, BAHCC1, PAQR9, ZIC2, EMID1, GPC4, FOXA3,
DENND1C, DMTN, MAGEB17, KRT8P7, OVOL2, ARHGEF4, PCDHB5, PITX2, RP11-655M14.14, LRIT3, PRIMA1, RP11-23J9.3, KCNG1, PDE10A, POLE, VANGL2, CDH2, KCNK5, PTP4A3, ITGA9, ZNF48, ARHGAP42, PBX2, RNF44, FSCN1,
VAMP8, SEMA5B, ILF3, SLC7A5, PGGHG, MANEA, FAM171A2, SACK1H, KIF26A, PRSS50, INPP4A, PLEKHB1, PPP1R16B, PNMA3, ATP11A, TOMM20, TNNC1, TLE2, LOC102724560, ZAP70, CASTOR3P, KRT8P45, USP54, DSC2, CMTM4,
HIC2, PORCN, CGNL1, SHISA2, SP6, TSKU, KRT16P1, CCDC183, ELOVL2, DMKN, PTPN6, CACNA1B, PIP5K1B, GJA1, KRT8P8, PLEKHG2, CBX2, ARHGAP39, RAX, IGLON5, ZBED10P, KCNC3, VIL1, CACNA1H, SALL1,
RP11-261B23.1, PKP2, MCC, SPRING1, EPHA2, MAML3, ZNF608, BMP2, NSMCE3, HAS2, CPSF1, SLC37A4, SLC29A1, WDR86, BCR, SERPINB9, ZNF853, MGST2, B4GALNT4, ATP1A1, LRRC8B, TMEM88, LARP7, F11R, TMPRSS2
